positive regulation of meiosis I (GO:0060903)
Mus musculus, miEAA, GO Annotations indirect mature

microRNAs (19):
- mmu-miR-1195
- mmu-miR-298-5p
- mmu-miR-466d-3p
- mmu-miR-466m-3p
- mmu-miR-466l-3p
- mmu-miR-297b-3p
- mmu-miR-5135
- mmu-miR-466c-3p
- mmu-miR-467g
- mmu-miR-466o-3p
- mmu-miR-466b-3p
- mmu-miR-1b-5p
- mmu-miR-759
- mmu-miR-466a-3p
- mmu-miR-17-5p
- mmu-miR-709
- mmu-miR-466p-3p
- mmu-miR-466f-3p
- mmu-miR-466e-3p
